Organism: Sus scrofa
Source: Gene Ontology annotations
Aspect: biological process
Evidence codes: IEA electronic annotation

Genes annotated directly (1):
- ARX (aristaless related homeobox): involved in, IEA

GO term: intestinal type I enteroendocrine cell differentiation
The process in which relatively unspecialized cells acquire specialized structural and/or functional features of an intestinal type I enteroendocrine cell. Intestinal type I enteroendocrine cells are found in the duodenum and jejunum and secrete cholecystokinin.
Identifier: GO:7770022
Synonyms: CCK cell differentiation
Parent terms: is a enteroendocrine cell differentiation; is a intestinal epithelial cell differentiation
